Apoptosis suppressors, FerrDb: gene and evidence
Organism: Homo sapiens
Each line gives the evidence, then the gene.

GOBP: negative regulation of apoptotic process [RHBDD1 inhibits Apoptosis; go] -> RHBDD1
GOBP: negative regulation of apoptotic process [MAEA inhibits Apoptosis; go] -> MAEA
GOBP: negative regulation of apoptotic process [NPY5R inhibits Apoptosis; go] -> NPY5R
GOBP: negative regulation of apoptotic process [WFS1 inhibits Apoptosis; go] -> WFS1
GOBP: negative regulation of apoptotic process [HPN inhibits Apoptosis; go] -> HPN
GOBP: negative regulation of apoptotic process [CTSH inhibits Apoptosis; go] -> CTSH
GOBP: negative regulation of apoptotic process [DAPK1 inhibits Apoptosis; go] -> DAPK1
GOBP: negative regulation of apoptotic process [TSC22D1 inhibits Apoptosis; go] -> TSC22D1
GOBP: negative regulation of apoptotic process [NES inhibits Apoptosis; go] -> NES
GOBP: negative regulation of apoptotic process [FAS inhibits Apoptosis; go] -> FAS
GOBP: negative regulation of apoptotic process [HTT inhibits Apoptosis; go] -> HTT
GOBP: negative regulation of apoptotic process [GATA4 inhibits Apoptosis; go] -> GATA4
GOBP: negative regulation of apoptotic process [PLK1 inhibits Apoptosis; go] -> PLK1
GOBP: negative regulation of apoptotic process [PCDHGC5 inhibits Apoptosis; go] -> PCDHGC5
GOBP: negative regulation of apoptotic process [PCDHGC4 inhibits Apoptosis; go] -> PCDHGC4
GOBP: negative regulation of apoptotic process [CITED1 inhibits Apoptosis; go] -> CITED1
GOBP: negative regulation of apoptotic process [BARD1 inhibits Apoptosis; go] -> BARD1
GOBP: negative regulation of apoptotic process [FOXC2 inhibits Apoptosis; go] -> FOXC2
GOBP: negative regulation of apoptotic process [PTGFR inhibits Apoptosis; go] -> PTGFR
GOBP: negative regulation of apoptotic process [DNAJA1 inhibits Apoptosis; go] -> DNAJA1
GOBP: negative regulation of apoptotic process [BAG1 inhibits Apoptosis; go] -> BAG1
GOBP: negative regulation of apoptotic process [TPT1 inhibits Apoptosis; go] -> TPT1
GOBP: negative regulation of apoptotic process [GFER inhibits Apoptosis; go] -> GFER
GOBP: negative regulation of apoptotic process [CSF2 inhibits Apoptosis; go] -> CSF2
GOBP: negative regulation of apoptotic process [TMF1 inhibits Apoptosis; go] -> TMF1
